GeneRIF Biological Term Annotations
Organism: Homo sapiens
Source: Harmonizome
Statements describing functions of genes distilled from biomedical publications

## laron
Genes: GH1, GHR

## pacc
Genes: ACACA, ACACB, CDKN1A, PRKAA1, TP53

## proanthocyanidin
A flavonoid oligomer obtained by the the condensation of two or more units of hydroxyflavans. (Chemical Entities of Biological Interest Ontology, CHEBI_26267)
Genes: AKT1, MAPK1, NFKB1, PIK3CA

## trxr1
Genes: CCL2, GLRX, NR3C1, TXN, TXNRD1, TXNRD2

## sch66336
Genes: MTOR, PTGIR, RHEB

## sec3
Genes: CDC42, EXOC1, EXOC4, IQGAP1, RHOA

## s100a8s100a92
Genes: S100A8, S100A9

## exfoliative
Genes: ALB, CSTA, DSG1, IL6, LOXL1

## pacca
Genes: ACACA, BRCA1

## taad
Genes: ACTA2, MFAP5, MYH11, S100A12, TGFB2

## bouton
Terminal inflated portion of the axon, containing the specialized apparatus necessary to release neurotransmitters. The axon terminus is considered to be the whole region of thickening and the terminal bouton is a specialized region of it. (Gene Ontology, GO_0043195)
Genes: ADAM10, ELP3, LRRK2

## wings
Genes: CBX3, PFN1

## as1411
Genes: BCL2, HNRNPD, NUCLEOLIN

## touch
Genes: CD38, KCNQ4, OXT, OXTR, PIEZO2, USH2A

## dicarboxylate
Genes: KCNK3, SLC13A2

## hemopoiesis
The process whose specific outcome is the progression of the myeloid and lymphoid derived organ/tissue systems of the blood and other parts of the body over time, from formation to the mature structure. The site of hemopoiesis is variable during development, but occurs primarily in bone marrow or kidney in many adult vertebrates. (Gene Ontology, GO_0030097)
Genes: AR, TERT

## cyp2b
Genes: CYP2B6, EIF2AK1, PRKAA2

## sa1
Genes: CST2, IL6

## oppositional
Genes: BDNF, COMT, MAOA, MAOB, SLC6A4

## aconitase
Genes: ACO1, ACO2, FXN, LONP1, NOS1, TFRC

## scad
Genes: ACADS, IVD, LASP1, TGFBR2

## mink
Genes: ESR1, KCNE1, KCNQ1, MINK1, NOS3

## p0043
Genes: FOXO1, ID1, ID3

## ben
Genes: AXIN2, CYP2D6, CYP3A4, CYP3A5, GTF2IRD1, TAS2R43

## ghost
A red blood cell that has lost its hemoglobin. (BRENDA Tissue and Enzyme Source Ontology, BTO_0000516)
Genes: MMP9, NOTCH1, TIMP1

## pseudoobstruction
Genes: FAS, FLNA, SCN5A, TCAP

## mir3805p
Genes: MIR380, TP53

## tpr2
Genes: DNAJC7, HSP90AA1, NR3C1, PGR

## orotate
Genes: DPYD, SLC22A12, TYMS, UMPS

## megacolon
A colonic disease that is characterized by an abnormal dilation of the colon. (Human Disease Ontology, DOID_11372)
Genes: FOXP3, HLA-DRB1, PDS5B

